# igfbp7

Organism: Homo sapiens
Source: Harmonizome dataset GeneRIF Biological Term Annotations
Set type: biological term
Association: gene-biological term associations from literature-supported statements describing functions of genes
Measurement: association by literature curation

insulin-like growth factor binding protein 7. This gene encodes a member of the insulin-like growth factor (IGF)-binding protein (IGFBP) family. IGFBPs bind IGFs with high affinity, and regulate IGF availability in body fluids and tissues and modulate IGF binding to its receptors. This protein binds IGF-I and IGF-II with relatively low affinity, and belongs to a subfamily of low-affinity IGFBPs. It also stimulates prostacyclin production and cell adhesion. Alternatively spliced transcript variants encoding different isoforms have been described for this gene, and one variant has been associated with retinal arterial macroaneurysm (PMID:21835307). [provided by RefSeq, Dec 2011] (NCBI Entrez Gene Database, 3490)

Genes (24):
- AKT1 (AKT serine/threonine kinase 1)
- ANXA2 (annexin A2)
- BAALC (BAALC binder of MAP3K1 and KLF4)
- BRAF (B-Raf proto-oncogene, serine/threonine kinase)
- CSTA (cystatin A)
- DES (desmin)
- DSP (desmoplakin)
- DVL2 (dishevelled segment polarity protein 2)
- DVL3 (dishevelled segment polarity protein 3)
- IGF1 (insulin like growth factor 1)
- IGF1R (insulin like growth factor 1 receptor)
- IGFBP7 (insulin like growth factor binding protein 7)
- MAL (mal, T cell differentiation protein (MAL blood group))
- MAP2K1 (mitogen-activated protein kinase kinase 1)
- MAPK1 (mitogen-activated protein kinase 1)
- MYH7 (myosin heavy chain 7)
- RUNX1 (RUNX family transcription factor 1)
- RUNX1T1 (RUNX1 partner transcriptional co-repressor 1)
- SDC1 (syndecan 1)
- SLIT2 (slit guidance ligand 2)
- SMAD2 (SMAD family member 2)
- SMAD3 (SMAD family member 3)
- TGFB1 (transforming growth factor beta 1)
- TP53 (tumor protein p53)
